# PMC3728595-srep02327-s1.pdf-1622-PIM3 PIM3

Organism: Homo sapiens
Source: Enrichr library Rummagene kinases
Set type: gene sets mined from supplementary tables of open-access papers
Resource: https://rummagene.com/

Genes (95):
MAPK13, GIPC1, LY75, INPP5K, EDA, PARM1, UROD, RAB9A, ALKBH6, GFPT1, RICTOR, MYL6B, TAF12, TUBGCP4, PRDX5, TPPP, ELP5, IFT43, FBXO2, EAPP, OBSCN, SNX11, RAMP1, LAX1, ERLEC1,
ATRIP, GSDMA, KLHL21, ITPRIP, INTS15, AOC2, TNIP2, OTUD7B, URM1, JAKMIP2, NR1H2, PLEKHF1, CBX5, CPSF6, NAT14, ANXA2R, PPP2R2B, PSMB3, RGS3, RPS19BP1, PAICS, USP53, IER5L, TMEM203, WHR1,
DDRGK1, FANCI, UBOX5, SLC25A16, NUDT16L1, VPS13A, COX6C, ANKRD28, METTL6, TNFRSF8, SSBP1, SLC2A1, BSG, PTPA, NMRAL1, TUBA1A, NDUFB8, TMEM161A, NELFE, VMA22, ABCF3, BBC3, MSRB1, WDR24, MZT2A,
MPND, NOS3, GSTT1, THEM6, GCSAM, CDCA7L, CIAPIN1, LY75-CD302, MZT2B, MIEF2, NME4, UPK3A, OAZ2, FRG1, NR1H3, GPM6B, KRT18, PPIF, NCR3, MS4A2

Study: PMC3728595
